Lipophagy R-HSA-9613354
Homo sapiens, Enrichr library Reactome 2022

Set type: genes taking part in a curated pathway
Resource: https://reactome.org/download-data

Genes (9):
PLIN3, PRKAG1, PRKAB2, PRKAB1, PRKAA2, HSPA8, PLIN2, PRKAG3, PRKAG2
